cardiovascular diseases; cerebrovascular disorders
Homo sapiens, Harmonizome dataset GAD Gene-Disease Associations

disease cluster belonging to disease group cardiovascular (Genetic Association Database)

Set type: disease
Association: gene-disease associations curated from genetic association studies
Measurement: genetic association by data aggregation from genome-wide association and other genetic association studies

Genes (11):
ACD POT1 TEP1 TERC TERF1 TERF2 TERF2IP TERT TNKS TNKS2 UCP2
